# abnormal cornea stroma morphology

Organism: Mus musculus
Source: Mouse Genome Informatics, Mammalian Phenotype annotations of single-gene genotypes

any structural anomaly of the lamellated connective tissue of the cornea between the Bowman and Descemet membranes

Genes whose perturbation gives this phenotype (30):
- Tgfb2 (transforming growth factor, beta 2): Tgfb2<tm1Doe>/Tgfb2<tm1Doe> PMID:11784073
- Pax6 (paired box 6): Pax6<Sey-Neu>/Pax6<+> PMID:12692153; Pax6<tm1Gfs>/Pax6<tm1Gfs> PMID:11983873; Pax6<132-14Neu>/Pax6<+> PMID:9166583; 2 more
- Pltp (phospholipid transfer protein): Pltp<tm1Jia>/Pltp<tm1Jia> PMID:21514421
- Ppip5k2 (diphosphoinositol pentakisphosphate kinase 2): Ppip5k2<tm1b(EUCOMM)Wtsi>/Ppip5k2<tm1b(EUCOMM)Wtsi> PMID:38869368; Ppip5k2<tm1b(EUCOMM)Wtsi>/Ppip5k2<+> PMID:38869368; Ppip5k2<em1Yul>/Ppip5k2<em1Yul> PMID:38869368; 3 more
- Sirt6 (sirtuin 6): Sirt6<tm1Fwa>/Sirt6<tm1Fwa> PMID:28448551
- Bmal1 (basic helix-loop-helix ARNT like 1): Bmal1<tm1Bra>/Bmal1<tm1Bra> PMID:16847346
- Tgfbi (transforming growth factor, beta induced): Tgfbi<em1Yaou>/Tgfbi<em1Yaou> PMID:32029872
- Pxdn (peroxidasin): Pxdn<mhdakta048>/Pxdn<mhdakta048> PMID:24895407
- Mcph1 (microcephaly, primary autosomal recessive 1): Mcph1<tm1a(EUCOMM)Wtsi>/Mcph1<tm1a(EUCOMM)Wtsi> PMID:24652767
- Foxe3 (forkhead box E3): Foxe3<dyl>/Foxe3<dyl> PMID:11980846; Foxe3<tm1Mjam>/Foxe3<tm1Mjam> PMID:16199865; Foxe3<dyl>/Foxe3<+> PMID:17064680; 2 more
- Slc4a11 (solute carrier family 4, sodium bicarbonate transporter-like, member 11): Slc4a11<tm1Boet>/Slc4a11<tm1Boet> PMID:20185830
- Map3k1 (mitogen-activated protein kinase kinase kinase 1): Map3k1<tm1Yxia>/Map3k1<tm1Yxia> PMID:21862560
- Plg (plasminogen): Plg<tm1Jld>/Plg<tm1Jld> PMID:9473227
- Rxra (retinoid X receptor alpha): Rxra<tm1.1Pcn>/Rxra<tm1.1Pcn> PMID:19255444
- Chst5 (carbohydrate sulfotransferase 5): Chst5<tm1Knsh>/Chst5<tm1Knsh> PMID:16938851
- Lmx1b (LIM homeobox transcription factor 1 beta): Lmx1b<tm1Rjo>/Lmx1b<tm1Rjo> PMID:10660670; Lmx1b<tm1Rjo>/Lmx1b<tm1Rjo> PMID:20568247
- Chuk (conserved helix-loop-helix ubiquitous kinase): Chuk<tm1Mka>/Chuk<tm1Mka> PMID:11053261
- Kera (keratocan): Kera<tm1Cyl>/Kera<tm1Cyl> PMID:12665512
- Spns2 (SPNS lysolipid transporter 2, sphingosine-1-phosphate): Spns2<tm1a(KOMP)Wtsi>/Spns2<tm1a(KOMP)Wtsi> PMID:24652767
- Zeb1 (zinc finger E-box binding homeobox 1): Zeb1<tm1Yhi>/Zeb1<tm1Yhi> PMID:18436818; Zeb1<tm1Yhi>/Zeb1<+> PMID:18436818
- Lum (lumican): Lum<tm1Chak>/Lum<tm1Chak> PMID:11006226
- Lgr4 (leucine-rich repeat-containing G protein-coupled receptor 4): Lgr4<Gt(LST020)Byg>/Lgr4<Gt(LST020)Byg> PMID:18424556
- Kat14 (lysine acetyltransferase 14): Kat14<tm1a(KOMP)Wtsi>/Kat14<tm1a(KOMP)Wtsi> PMID:24652767
- Psap (prosaposin): Psap<tm1Suz>/Psap<tm1Suz> PMID:9678511
- Man2b1 (mannosidase 2, alpha B1): Man2b1<tm1Psa>/Man2b1<tm1Psa> PMID:10400983
- Awat2 (acyl-CoA wax alcohol acyltransferase 2): Awat2<tm1.2Golc>/Awat2<tm1.2Golc> PMID:32851726; Awat2<tm1.2Golc>/Y PMID:32851726
- Ctnnb1 (catenin beta 1): Ctnnb1<tm1(Nfkbia)Rsu>/Ctnnb1<+> PMID:11585809
- Zfp469 (zinc finger protein 469): Zfp469<em1Chms>/Zfp469<em1Chms> PMID:34368841
- Grip1 (glutamate receptor interacting protein 1): Grip1<eb>/Grip1<eb> PMID:10974668
- Dpt (dermatopontin): Dpt<tm1Hsh>/Dpt<tm1Hsh> PMID:16877395

Further genes annotated to more specific terms (8):
- Col8a2 (collagen, type VIII, alpha 2)
- B3gnt7 (UDP-GlcNAc:betaGal beta-1,3-N-acetylglucosaminyltransferase 7)
- Col8a1 (collagen, type VIII, alpha 1)
- Col5a2 (collagen, type V, alpha 2)
- Gsdma3 (gasdermin A3)
- Tgfa (transforming growth factor alpha)
- Msx2 (msh homeobox 2)
- Csgalnact1 (chondroitin sulfate N-acetylgalactosaminyltransferase 1)

Identifier: MP:0005300
Synonyms: abnormal corneal stroma morphology
Parent terms: is a abnormal cornea morphology
Child terms with annotated genes: decreased cornea stroma thickness (10); abnormal cornea anterior stroma morphology (1); abnormal cornea posterior stroma morphology (3); abnormal cornea stroma development (3); increased cornea stroma thickness (6); abnormal cornea stroma collagen fibril morphology (2)
